# hsa-miR-766

Organism: Homo sapiens
Source: Harmonizome dataset TargetScan Predicted Conserved microRNA Targets
Set type: microRNA
Association: target gene-microRNA associations predicted using conserved miRNA seed sequences
Measurement: association by computational motif search

microRNA 766. microRNAs (miRNAs) are short (20-24 nt) non-coding RNAs that are involved in post-transcriptional regulation of gene expression in multicellular organisms by affecting both the stability and translation of mRNAs. miRNAs are transcribed by RNA polymerase II as part of capped and polyadenylated primary transcripts (pri-miRNAs) that can be either protein-coding or non-coding. The primary transcript is cleaved by the Drosha ribonuclease III enzyme to produce an approximately 70-nt stem-loop precursor miRNA (pre-miRNA), which is further cleaved by the cytoplasmic Dicer ribonuclease to generate the mature miRNA and antisense miRNA star (miRNA*) products. The mature miRNA is incorporated into a RNA-induced silencing complex (RISC), which recognizes target mRNAs through imperfect base pairing with the miRNA and most commonly results in translational inhibition or destabilization of the target mRNA. The RefSeq represents the predicted microRNA stem-loop. [provided by RefSeq, Sep 2009] (NCBI Entrez Gene Database, 768218)

Genes (353):
CADM2, SPHAR, PVALB, SIKE1, TPD52L3, ETS1, PRKCG, NUP210, SHF, KIAA1191, KCNN3, CCDC70, RPS24, RBBP5, CCDC178, KCNA4, POU2AF1, PANK1, IRS2, CDH20, SLC23A3, ASB12, CRNN, APOM, TGFBI,
ERRFI1, LEAP2, DES, SPINK4, ASIC1, XPO5, WNT5B, MARCHF9, LUC7L2, SMIM20, WDR82, VIPAS39, CCNQ, NEDD9, MRPS23, TUB, ANKLE1, CD28, GREB1, TBX21, BAG4, ERF, UBE2D3, TENT5C, ZNF609,
POM121, TMEM200B, LRRFIP2, DAG1, FKBP1B, NRSN2, SNX20, ZNF215, MYCBP, POM121C, DNAJB5, VAMP1, GDPD5, NR3C2, SMAD4, ZNF827, CBL, CYB5R2, CCDC69, ACSL1, TMPRSS5, STK24, SPTB, GIT1, AFAP1L1,
ENSA, RAD9A, C19orf12, COL24A1, LARP4, NAV1, SPEF1, KCNE4, ARF1, LRRTM4, ZNF106, MFGE8, SHB, SLC7A8, ATXN2L, WAPL, CPD, FCRL4, PRSS46P, HSF5, MRC2, ZFAND3, SHISA9, GDAP1, NIPAL4,
EIF4E3, ARK2N, PPP1R3F, ERC1, COA7, HLCS, CSNK1G1, DNAJA2, ENTPD1, TENT4B, SOCS1, TPM3, LYRM4, TNFRSF19, OSBPL3, ATP6V0B, PPP1R3B, SLC1A2, TMEM63B, IQCC, CYGB, CACNG7, UHMK1, CHST11, CYTH4,
TSHZ2, ASIC4, LOC253044, KDM4A, DDI2, PAN3, COL26A1, PHF21A, TAOK1, SELENOV, ANAPC11, DKK2, LAMB4, GRM2, SMARCD1, TNRC6A, NONO, GPAT4, RAPGEF3, NANOS1, RAB15, IRGQ, CIC, GNB4, MED22,
SUSD6, ABHD15, GFAP, PROSER2, MDFIC, IGF1, LUZP1, ZNF521, CA7, SRGAP1, RTF1, RPP25, CDH2, PPIL6, LRP6, SEC14L2, SEMA3A, ZNF701, SPPL3, TCEA3, INAVA, UBXN4, TEX19, ZCCHC24, UBN1,
DNAJB12, EMC8, PLBD2, KDM7A, LGALSL, FSTL1, CCNYL1, ZNF544, DCX, MAP4, IPMK, EIF4B, FNBP1, CNBP, FXR2, MAPRE2, TMEM132E-DT, TRIM41, MXRA8, FGF5, ALPK3, SYT12, KXD1, KIF1C, SCMH1,
STARD13, FBXO45, IL17REL, NECTIN4, RRP7A, ARHGAP5, MFN2, ARNT2, FUT9, OTUB2, POU6F1, KCNJ10, GFRA2, IQSEC2, KCND1, PSME3, RNF216, ATP2A3, ERBB3, OTP, CPN2, ARMH3, ADORA2A, AKAP1, ZFYVE26,
SP1, MYNN, ZSWIM6, ZBTB38, NSD2, GPT2, FCHSD1, CRB2, B3GNT7, GGA1, KCTD2, LRP4, SAR1A, PARM1, F11R, ELAVL2, C16orf54, SEC14L4, FOSB, GNL1, UBALD2, CNOT12, FRAS1, HAP1, PYGO2,
NCDN, RANBP10, C19orf47, NFE2L1, SP8, ADGRA2, ORC2, DOK4, MORN4, BMPER, MOCS1, SDC1, JDP2, TENM4, SMARCC2, ACP7, SLAIN2, TCEA2, GM2A, TREML2, KPNA6, RALBP1, UBTF, SYNCRIP, DESI1,
TET3, PAIP2B, SHISA6, ZBTB39, SDC4, ABR, CSMD2, CDC42SE1, ZNF865, ATG13, PLXND1, PADI2, NEUROD2, TCF15, MAP3K2, EIF4EBP2, DHDDS, KCNJ5-AS1, UTP15, MLLT6, RIMS4, SYT11, TBC1D24, ARPC4-TTLL3, TMEM170B,
ST8SIA4, NTN1, VAPB, PDSS2, GIGYF1, C1orf198, TMEM41A, BHLHE41, FOXJ2, PODXL, PTPN14, PODN, MARCKS, LRFN1, ABCG4, TNRC6C, C1orf216, AAK1, AMOTL2, CAVIN1, FOXD2, MAPT, ONECUT2, ANKRD12, SMARCA5,
CELF2, GIGYF2, UBE2L3, ZNF592, SH3PXD2A, SYT2, TVP23C, ZDHHC8, SIPA1L3, ITPRIPL2, KMT2D, TRABD2B, RBM8A, SCAI, PALM2AKAP2, USP46, TMEM120B, SRSF1, SEPTIN3, SH3TC2, PRTG, ADARB2, ZBTB40, NXPH3, LIMD1,
ILDR2, ZNF275, KCTD10

Link: http://www.targetscan.org/cgi-bin/targetscan/vert_70/targetscan.cgi?mirg=hsa-miR-766
